Gene set: 19168792-TableS2
Species: Homo sapiens
Database: Harmonizome dataset GeneSigDB Published Gene Signatures
Study: PMID:19168792
Link: http://genesigdb.org/genesigdb/signaturedetail.jsp?signatureId=19168792-TableS2
Set type: PubMedID
Association: gene-PubMedID associations by PubMedID of publication reporting gene signature
Measurement: association by data aggregation

Genes (431):
ABCC3, ACSBG1, ACTA1, ACTN2, ADAM12, ADAMTS19, ADAMTS9, ADCY1, ADGRA1, AFAP1, AGPS, ALPL, AMER2, ANAPC1, ANGPTL2, APOB, ATOH1, ATP5MC2, BAHCC1, BAIAP2, BARHL2, BARX1, BDNF, BMP3, BMP6,
BMP7, BRCA2, BRINP3, BTG4, C1QTNF2, C1QTNF3, C6orf141, C7orf25, CA10, CACNA1A, CACNA1E, CACNA1I, CACNA2D1, CADPS, CADPS2, CALML5, CASZ1, CBLN1, CCDC178, CCDC85A, CCK, CCN1, CD180, CD276, CD40,
CDC42BPA, CDCA4, CDH3, CDH8, CDKN2B, CDR2, CDS1, CDX2, CEBPA, CELSR3, CEP192, CEP350, CFAP157, CFAP161, CHAT, CHGB, CHRNB2, CLDN1, CLDN3, CLEC14A, CMKLR2, CNOT7, COL4A1, COX7A2L, COX7C,
CPAP, CSPG5, CTDSP2, CTNNA2, CTSA, CTSL, CYP26B1, DBX2, DCDC2, DENND11, DFFB, DHRS7B, DKK3, DMRT1, DMRT2, DMRT3, DMRTA2, DOCK5, DOCK8-AS1, DPH7, DRD1, DSP, DUOXA1, EFEMP1, EFNA5,
EHF, EID2, ELAVL2, ELAVL3, ELOVL6, EML1, EPB41L4A, EPHA2, EPHA3, EPHA5, EPHA7, ERICH1, ESRRG, ESX1, ETV1, FBN2, FBXL7, FBXO6, FCGR2C, FCRL6, FERD3L, FEZF2, FGF19, FGF5, FIZ1,
FLRT2, FNDC3B, FNDC4, FOXA2, FOXC2, FOXG1, FOXL1, FOXL2, FOXQ1, FRMD3, GABBR2, GABRB3, GAL, GALNT9, GALR1, GDNF, GFRA1, GHSR, GNAS, GNG12, GNGT2, GPR31, GPR34, GPR37, GPR6,
GPR62, GREM1, GRHL2, GRIK1, GRIK2, GRIK3, GRIN2B, GRIN3A, GRM1, GSC, GSX1, GUCY1A2, GULP1, H2AC25, H2BC11, HABP4, HAND2, HGF, HMGCR, HMX1, HOOK1, HOXB4, HOXD1, HOXD9, HPSE2,
HS3ST3A1, HSPA12A, HSPA4L, HSPB8, HTR1B, HTR7, HYAL3, IFNGR2, IGF2-AS, IGSF21, INGX, INTU, IRF8, IRS4, IRX4, IRX6, ISL1, ITGAE, JAM3, JPH1, JPH3, KCNB2, KCNH4, KCNJ9, KCNK12,
KCNN2, KCNQ1DN, KCNS3, KCTD12, KIF1B, KIF26A, KRT19, KRTAP10-12, L1TD1, LBX1, LCK, LDAH, LHFPL2, LHFPL4, LHX3, LIN7A, LONRF3, LPL, LRAT, LRATD1, LRFN5, LRIG3, LRP6, LYPD1, MACROH2A2,
MAGI1, MAP6, MARCKS, MARCKSL1, MAST4, MBP, ME1, MELTF, MEOX2, MICALL2, MILR1, MINAR1, MIR9-1HG, MLF1, MNX1, MOCOS, MSX2, MTHFS, MYO5B, MYOD1, NDNF, NDST1, NEFL, NEFM, NELL1,
NEUROD1, NEUROG3, NFIB, NHS, NID1, NKX2-1, NKX2-2, NKX2-8, NMU, NOL4, NOL7, NOLC1, NOVA1, NPAS3, NPBWR1, NR2F2, NRK, NXPH2, OCLN, ODAD2, ONECUT2, OPRK1, OR2W5, OSBPL6, OSMR,
OTOP1, P3H2, PABPC5, PAX1, PAX9, PCDH20, PCDH8, PCDHB14, PCDHB6, PCDHGC5, PDGFC, PDLIM3, PDZRN3, PENK, PFN2, PGR, PHTF1, PIGV, PIK3R1, PITX2, PKIB, PLAAT1, PLEK, PLEKHM2, POU2F3,
POU3F2, POU4F2, POU4F3, PPARD, PPP1R13B, PRDM13, PRDM14, PRDM6, PRICKLE1, PRKCZ, PRLR, PROP1, PRRG1, PRRX1, PRSS16, PTCHD1, PTF1A, PTGER2, PTGFR, PTHLH, PTPN13, RAB3D, RASA2, RASGRF1, RAX,
RELN, RET, RGMB, RHOBTB3, RNF32, RXFP3, SALL1, SALL3, SATB2, SCAMP4, SCAND2P, SCN3B, SEMA6A, SERPINB13, SERPINB8, SFRP1, SIAE, SIGLEC7, SIM1, SIX1, SIX6, SLC22A17, SLC26A5, SLC2A8, SLC46A2,
SLC47A1, SLC6A12, SLC6A15, SLC6A2, SLC6A5, SLITRK2, SMC3, SMCHD1, SMG6, SMIM43, SMPDL3A, SNAP25, SORCS1, SORCS3, SOX21, SOX3, SOX9, SP8, SPATA18, SPDYA, SPIRE1, SPTBN4, ST3GAL6, ST6GAL2, STK32C,
SYNJ2, SYNPO2L, TAC1, TBL1Y, TCEA3, TCERG1L, TDH, TEAD1, TEX30, TFAP2C, TJP1, TLL1, TLR1, TLR8, TMED3, TMEFF2, TMEM135, TMEM171, TMEM250, TMF1, TOP2B, TOP3A, TPD52L2, TPM1, TRHDE,
TRIM36, TRIM67, TSFM, TTC23, TTLL9, TUBB6, TUBG2, TUBGCP3, TUBGCP5, TULP4, UCP2, USP50, VAX1, VPS29, VRK2, VWC2, WBP11, WBP1L, WNK3, WNT10B, WNT2, WWTR1, XCR1, ZDBF2, ZIC4,
ZNF212, ZNF215, ZNF229, ZNF25, ZNF804A, ZNF804B
